Organism: Homo sapiens
Source: Harmonizome dataset TargetScan Predicted Conserved microRNA Targets
Set type: microRNA
Association: target gene-microRNA associations predicted using conserved miRNA seed sequences
Measurement: association by computational motif search

Genes (167):
A4GNT BRINP3 HSF5 SAMD12 PPFIA2 GKAP1 HAS3 PPP1R11 KCND1 LORICRIN PARD3B CSN3 DCLK1 TSHZ2 CLK4 ICOS SLC12A3 SCN8A RPS6KL1 ZNF655 KCNH8 ZNF808 ITCH FGD1 CSNK2A1
BNC2 LAPTM5 VMA12 SPOCK1 TUSC2 CCDC142 AHSA2P MBNL1 TMEM178B SMIM21 SLC25A5 TIA1 CD83 MON2 ATP1B1 PNO1 SPRY3 TRPM7 RFXAP KITLG G2E3 FGF1 OTUD7B PAQR8 FAM149B1
LSM14A TIMP3 LUC7L3 NCOA1 ACAP2 PTEN ZNF701 ZSCAN12 ZSCAN31 CPS1 ZFTA NFYA TAOK1 CEP85L LRIT1 HNRNPA2B1 RBBP5 SELENOH TMEM165 HDAC2 NFAT5 EDEM3 KMT2C DLG2 RNF123
CADM2 PAN3 STXBP5 DCUN1D3 NEGR1 ESPN GABPA HYCC2 LARP1B STX11 PPP2R2A TMED5 FAM167A TMEM132E-DT NFIB KPNA3 ATXN7L1 BAGE4 EDAR BAGE5 ARL1 MBTPS2 SCAMP1 ATP2A2 ST8SIA4
DCUN1D1 MRTFB DCC BAGE3 PDCD7 BAGE2 B3GNT9 LHX1 CALM2 RBM19 WTAP AQP9 FGF5 KMT5A KLHL4 SEM1 GNS GPR180 TPM3 MAP4K4 MN1 GPAT4 PTPRS TET3 SMAP2
ANGPTL4 REEP2 FOXP2 LNPK FUT9 MLXIP NSUN5 TTC9 CUX1 TTC39C AFF2 PCDH17 CD59 MCTP2 NFASC HIC2 MARCHF1 USP47 BEND4 SERTAD2 CELF2 DDX19A RHBDD1 ATF7 RTKN2
ANTXR2 ZNF652 GSK3B VGLL3 PAX6 FBXO33 RC3H1 SLC38A1 WDTC1 BTBD9 RIMKLA GATC EIF5A2 KMT2D RBMS2 N4BP1 PAX7

Set: hsa-miR-3136-5p
Link: http://www.targetscan.org/cgi-bin/targetscan/vert_70/targetscan.cgi?mirg=hsa-miR-3136-5p
